Organism: Homo sapiens
Source: Harmonizome
curated annotations of genes with biological processes

## regulation of response to food
Any process that modulates the frequency, rate or extent of a response to a food stimulus. (Gene Ontology, GO_0032095)
Genes: GHRL, MT3, PRKCG

## spermine acetylation
The modification of spermine by addition of acetyl groups. (Gene Ontology, GO_0032919)
Genes: SLC38A2

## response to nitrogen dioxide
Any process that results in a change in state or activity of a cell or an organism (in terms of movement, secretion, enzyme production, gene expression, etc.) as a result of a nitrogen dioxide (NO2) stimulus. (Gene Ontology, GO_0035713)
Genes: TNFSF4

## metanephric glomerular mesangial cell differentiation
The process in which relatively unspecialized cells acquire specialized structural and/or functional features that characterize the glomerular mesangial cells of the metanephros as it progresses from its formation to the mature state. (Gene Ontology, GO_0072254)
Genes: CD34, PDGFB

## regulation of GTP cyclohydrolase I activity
Any process that modulates the activity of the enzyme GTP cyclohydrolase I. (Gene Ontology, GO_0043095)
Genes: GCHFR

## regulation of enamel mineralization
Any process that modulates the frequency, rate or extent of enamel mineralization, the deposition of calcium salts in tooth enamel. (Gene Ontology, GO_0070173)
Genes: AMTN, ODAPH, CFTR, ENAM, MMP20, SLC4A2

## positive regulation of tolerance induction
Any process that activates or increases the frequency, rate, or extent of tolerance induction. (Gene Ontology, GO_0002645)
Genes: HLA-G, IRAK3, LILRB2, TGFBR2

## centromeric sister chromatid cohesion
The cell cycle process in which the sister chromatids of a replicated chromosome are joined along the length of the centromeric region of the chromosome. (Gene Ontology, GO_0070601)
Genes: BOD1, BUB1, BUB1B, MEIKIN, NAA50, SGO1

## regulation of spontaneous synaptic transmission
Genes: AGER, APP, ITGB1, SLC12A2

## glomerular capillary formation
The process that gives rise to a glomerular capillary. This process pertains to the initial formation of a structure from unspecified parts. (Gene Ontology, GO_0072104)
Genes: BMP4, PDGFRA, PDGFRB, TCF21

## mitotic interphase
Genes: SYCP2, SYCP2L

## paracrine signaling
The transfer of information from one cell to another, where the signal travels from the signal-producing cell to the receiving cell by passive diffusion or bulk flow in intercellular fluid. The signaling cell and the receiving cell are usually in the vicinity of each other. (Gene Ontology, GO_0038001)
Genes: CD34, CGAS, FGF2, PDGFB, SERPINB3

## elastin biosynthetic process
The chemical reactions and pathways resulting in the formation of elastin, a fibrous glycoprotein found in elastic tissues such as the walls of arteries. (Gene Ontology, GO_0051542)
Genes: ATP7A

## nicotinamide metabolic process
The chemical reactions and pathways involving nicotinamide, pyridine-3-carboxamide, the amide of nicotinic acid. It is a member of the B complex of vitamins and occurs widely in living organisms. (Gene Ontology, GO_0006769)
Genes: NNMT

## N-terminal peptidyl-L-cysteine N-palmitoylation
The covalent attachment of a palmitoyl group to a nitrogen (N) atom in an N-terminal cysteine residue to form N-palmitoyl-L-cysteine. (Gene Ontology, GO_0018009)
Genes: HHAT

## L-lysine transport
The directed movement of a L-lysine into, out of or within a cell, or between cells, by means of some agent such as a transporter or pore. (Gene Ontology, GO_1902022)
Genes: SLC66A1, SLC25A15, SLC25A2, SLC25A29, SLC7A1

## metanephric podocyte differentiation
Genes: NPHS2

## lutein catabolic process
Genes: BCO2

## cardiolipin acyl-chain remodeling
Remodeling the acyl chains of premature (de novo synthesized) cardiolipin (1,3-bis(3-phosphatidyl)glycerol), through sequential deacylation and re-acylation reactions, to generate mature cardiolipin containing high-levels of unsaturated fatty acids. (Gene Ontology, GO_0035965)
Genes: HADHA, LCLAT1, PLA2G5, PLA2G6, TAFAZZIN, THEM5

## induction of bacterial agglutination
Any process in which infecting bacteria are clumped together by a host organism. (Gene Ontology, GO_0043152)
Genes: DMBT1, FGA, FGB, RNASE2, RNASE3, SFTPD

## ketone body biosynthetic process
The chemical reactions and pathways resulting in the formation of ketone bodies, any one of the three substances: acetoacetate, D-3-hydroxybutyrate (beta-hydroxybutyrate) or acetone. Biosynthesis involves the formation of hydroxymethylglutaryl-CoA, which is cleaved to acetate and acetyl-CoA. (Gene Ontology, GO_0046951)
Genes: AACS, ACSS3, HMGCL, HMGCLL1, HMGCS2, SLC27A5

## pyridine nucleotide salvage
Any process that generates a pyridine nucleotide, a nucleotide characterized by a pyridine derivative as a nitrogen base, from derivatives of them without de novo synthesis. (Gene Ontology, GO_0019365)
Genes: NAPRT

## regulation of sebum secreting cell proliferation
Genes: GATA6

## heme B biosynthetic process
Genes: ABCB6

## regulation of reverse cholesterol transport
Genes: ABCA5

## flavin adenine dinucleotide catabolic process
Genes: VCP

## peptidyl-arginine hydroxylation
Genes: NDUFAF5

## leukotriene B4 catabolic process
The chemical reactions and pathways resulting in the breakdown of leukotriene B4, a leukotriene composed of (6Z,8E,10E,14Z)-eicosatetraenoic acid having (5S)- and (12R)-hydroxy substituents. (Gene Ontology, GO_0036101)
Genes: CYP4F12, CYP4F2

## D-serine catabolic process
The chemical reactions and pathways resulting in the breakdown of D-serine, the D-enantiomer of serine, i.e. (2S)-2-amino-3-hydroxypropanoic acid. (Gene Ontology, GO_0036088)
Genes: AOC1

## regulation of fructose 1,6-bisphosphate metabolic process
Any process that modulates the rate, frequency or extent of fructose 1,6-bisphosphate metabolism. Fructose 1,6-bisphosphate metabolism is the chemical reactions and pathways involving fructose 1,6-bisphosphate, also known as FBP. The D enantiomer is a metabolic intermediate in glycolysis and gluconeogenesis. (Gene Ontology, GO_0060551)
Genes: IFNG


Collection: GO Biological Process Annotations 2023
